Therapeutic Target Database, clinical trial target

Drugs by highest clinical status
Phase 3: GFT-505 (modulator)
Phase 2/3: MBX-8025 (agonist)
Phase 2: T3D‐959
Phase 1/2: T3D-959 (modulator)
Phase 1: KD3010 (agonist); SAR351034 (modulator); CER-002 (agonist)
Patented: PMID25416646-Compound-Figure5-C (agonist)
Discontinued in Phase 4: GW-501516 (modulator)
Discontinued in Phase 2: Sodelglitazar (agonist); Indeglitazar (agonist); GSK-677954 (agonist)
Preclinical: KD-3020 (agonist)
Terminated: CS-204 (agonist)
Investigative: GSK-0660 (inhibitor); SAVX-1 (modulator); GW0742X (agonist); GSK-3787 (inhibitor); (11E)-OCTADEC-11-ENOIC ACID (inhibitor); GW2433 (agonist); L-165041 (agonist); Heptyl-Beta-D-Glucopyranoside (inhibitor); DB-900 (agonist); L-796449 (inhibitor); L-165461 (inhibitor); L-783483 (agonist)

Function: Receptor that binds peroxisome proliferators such as hypolipidemic drugs and fatty acids. Has a preference for poly-unsaturated fatty acids, such as gamma-linoleic acid and eicosapentanoic acid. Once activated by a ligand, the receptor binds to promoter elements of target genes. Regulates the peroxisomal beta-oxidation pathway of fatty acids. Functions as transcription activator for the acyl-CoA oxidase gene. Decreases expression of NPC1L1 once activated by a ligand. Ligand-activated transcription factor.
Class: Nuclear hormone receptor
Synonyms: Peroxisomeproliferator-activated receptor beta; Peroxisomeproliferator activated receptor beta/delta; Peroxisome proliferator-activated receptor beta; PPARdelta; PPARB; PPAR-delta; PPAR-beta; Nuclear receptor subfamily 1 group C member 2; Nuclear hormone receptor 1; NUCI; NUC1; NR1C2
Gene: PPARD
Target: Peroxisome proliferator-activated receptor delta (PPARD)
